Organism: Caenorhabditis elegans
Source: Gene Ontology annotations
Aspect: molecular function
Evidence codes: IBA biological aspect of ancestor; IEA electronic annotation

Genes annotated directly (1):
- mce-1: enables, IEA; IBA

GO term: methylmalonyl-CoA epimerase activity
Catalysis of the reaction: (R)-methylmalonyl-CoA = (S)-methylmalonyl-CoA.
Identifier: GO:0004493
Parent terms: is a racemase and epimerase activity
